Organism: Homo sapiens
Source: Harmonizome dataset MW Enzyme Metabolite Associations
Set type: metabolite
Association: protein-metabolite associations from low-throughput or high-throughput metabolomics studies
Measurement: association by data aggregation

Genes (10):
ADCY2, ADCY3, ADCY1, ADCY8, ADCY6, ADCY7, ADCY4, ADCY9, ADCY5, ADCY10

Gene set: 3',5' cyclic AMP
Link: https://www.kegg.jp/entry/C00575
